congenital muscular dystrophy-dystroglycanopathy type A8
Xenopus laevis, Alliance of Genome Resources disease annotations

A congenital muscular dystrophy-dystroglycanopathy type A that has material basis in homozygous or compound heterozygous mutation in POMGNT2 on 3p22.1.

Identifier: DOID:0111231
Synonyms: Congenital muscular dystrophy-dystroglycanopathy with brain and eye anomalies, type A8; MDDGA8; Muscular Dystrophy-Dystroglycanopathy (congenital with brain and eye anomalies), Type A, 8; WALKER-WARBURG SYNDROME, GTDC2-RELATED; Walker-Warburg syndrome or muscle-eye-brain disease GTDC2-related
Parent terms: is a congenital muscular dystrophy-dystroglycanopathy type A
Evidence codes: IEA electronic annotation

Associated genes (1):
- pomgnt2.L (protein O-linked mannose N-acetylglucosaminyltransferase 2 (beta 1,4-) L homeolog): implicated via orthology, IEA based on POMGNT2 (Hsa)
